Factor: SOX5 (SRY-box transcription factor 5)
Species: Homo sapiens
Database: ChIP-Atlas target genes
Method: ChIP-seq peaks within 1 kb of the transcription start site, averaged over public experiments; at most 1,000 genes are listed

Genes ranked by mean peak score (1000):
NPAS4, EEIG1, KRTAP3-1, XKR7, MTRNR2L2, IQSEC3, PPARGC1A, ZNF292, FAM186A, RASSF5, MYH7, CHN2, IL15RA, F11, SERPINA7, PTMA, TRIM50, FGA, FGL1, SCD, ELMO1, HP, MTRNR2L8, SLC51B, GREB1,
SVIL, TRIM74, CCL20, MTF2, SOX6, KRCC1, BKGD, SERPINF1, SLC45A4, NCOA7, CEP63, ANAPC13, HTR5A, ETFB, SERPINA11, CUEDC1, LOX, SLC7A5, PLPP2, SYNCRIP, ABCF1, CP, FUT5, SPATA12, CPVL,
RAB37, GPSM3, C3orf86P, GSN, GLRA1, F2, ROBO4, AHCY, SPAG9, HAL, QPCT, PDE4D, RASSF10, CRLS1, IFRD1, WDR86, SPDYE10, ETV6, NRARP, CELSR3, PCYT2, GFOD1, VNN3P, OSER1, CPLX2,
PRR7, WDR36, TIGD2, TSPYL4, DSE, ETV4, PTP4A1, PAIP2, IL1RN, SPDYE14, CD2BP2, TOMM20, L1CAM, MOGAT1, SCARB1, ARHGAP24, IFT38, ARID2, CBS, EFNA1, IL37, SPATA2, G3BP2, PGC, IRF9,
KHDRBS1, RANBP3, KIAA1217, XRN2, APOB, REPS1, RCL1, HNMT, SEC14L4, BARHL1, AGXT, SELENOP, PACSIN2, RBMS1, SAXO2, EFL1, YJU2B, ANKS4B, NEURL2, CTSA, SPINK1, TTC3, SERPINE1, RPL27, CHGB,
SH3D19, PIM1, HPR, WDR74, RHBDD1, IRS1, SORT1, RTN4, TRIB1, ZNF84, ACSL1, PTPRH, KRTAP2-3, ASF1A, LHFPL5, KATNA1, PUS10, PEX13, SRI, BAIAP2, PELATON, KIFBP, STAT3, NTSR2, UGT2B10,
LCK, UGT2B4, SLC7A2, SLC25A36, RABGGTA, GLT8D1, CLP1, AJUBA, NOD2, DAAM1, MBNL2, G6PC3, PIPOX, ZBTB40, GLTPD2, STEAP2, ABCG1, CBLB, PHF10, NRL, DCAF11, PLEKHM3, KIFC3, EIF1AX, ST18,
HPCAL1, ISL2, SH3BP4, TGFBR2, DCDC2, FCGR2A, PRMT5, ACOX2, SIRT1, ELF1, SLC39A3, SCAP, NGEF, HEBP2, CPB2, ZBTB38, BDH1, LYZ, USP54, GNG4, DTD2, DBI, C2orf76, ARSB, SNAP25,
JAML, TANK, SLC7A11, A2M, RNF19A, APOA1, DAGLB, LIMS1, PPP1R16B, MANSC1, SEC14L1, MXRA7, NID1, PIK3R3, CYTH2, SORBS2, SETMAR, SOS1, COL21A1, C2, KDM1A, ABCC6, FAM107B, CSTF1, AURKA,
ACSM1, SLC26A1, DKK1, IGF2R, FAM120B, CNKSR3, STX16, PUM2, WTAP, SOD2, TRIQK, TIGD1, EIF4E2, SDCCAG8, CEP170, NPPB, H4C12, PIP4P1, TLE3, PERCC1, NRSN1, PCK1, C4BPA, ALDOC, SNAPC3,
PCGF2, VMP1, TTI2, PTRH2, ZNF57, SEPTIN9, FGD4, CCDC107, FAM227A, CBY1, PAFAH2, CFB, VGF, HSD17B11, EPHA10, MGST2, LARP1, ZNF761, LOC110384692, C4B_2, C4B, C4A, KCNMB3, TMEM9, ARHGEF10L,
CRIPTO, ANAPC15, TJP2, PIKFYVE, GDAP1L1, EGR3, WASHC2C, MAPK8IP2, TTC31, DCP1A, ACSL5, CCN2, SLC7A6, TBX6, SLC33A1, ST6GAL1, NR1D1, NOL7, H4C3, CDIP1, CX3CL1, EIF2B3, SRARP, FOXN2, RPS7,
MRPL45, SSTR5, SARDH, FASTKD1, SLC7A6OS, PRMT7, IPO4, USP9Y, KIAA0232, OSBPL6, KDM3A, NDUFAF5, ESF1, LEAP2, DSP, TACO1, THAP2, FABP1, CBX2, VTA1, RNF43, NMBR, AIFM2, MINDY2, CCNL1,
PTCHD4, TNFSF4, TBL1X, ZNRF1, NME1-NME2, NME1, H4C15, H4C14, G6PC1, DHX8, ACTR3, MRPS23, CHRNB2, CDKL4, POLR3E, NUF2, NR0B2, MRPS15, TMEM123, FOSL2, UBE2Q1, LEMD3, VTN, FBXL19, MRGPRX3,
USPL1, LRMDA, HMGB1, CCNT2, ANKRD1, CCDC88A, PKP4, LPAR6, UGT2A3, PPM1H, MED23, MAOB, UCHL5, RO60, RFFL, EIF4A3, UTP14C, PPFIBP2, EPB41L4B, RBM28, TCFL5, DNASE1, NHLRC1, ELK3, LMO7,
YTHDC1, SST, CEP41, CWC25, C8A, NFKBIA, LRRC59, TMEM140, MTHFD1L, MFF, UAP1, MIA2, SSBP1, MTIF2, CA5A, HAAO, DLC1, FRA10AC1, CRK, TBX3, SNX27, GSTO1, AAR2, HPCA, AARS2,
CES1, CDK5RAP1, ARL6IP1, RFESD, MRPS31, BRCA1, SULT1A4, SULT1A3, PDHB, VCPKMT, NFILZ, CRKL, RPL38, NR2F6, BLOC1S5, ZSCAN9, UQCRQ, GDF9, C3, FAM174A, AGMAT, SNRPB2, SMARCD2, PRRT1B, NAT8,
ITPK1, AKAP1, TMEM230, PKLR, GTF3C3, APOM, TRIP4, PLEKHJ1, KANSL3, AP3S2, MDK, ZNF3, PCGF5, ILF3, ABCA3, RPL37, TM4SF5, RNF213, C4BPB, SRRM3, TATDN3, NSL1, TFB1M, ANGPTL8, TTC39C,
TRIM44, SF3B6, FAM228B, ATP5MC2, TMPRSS5, RBM24, CAMK2D, DYNLT4, BTBD19, STK4, ALS2, RPL31, TOB2, MRPL44, SPAST, PTPRS, LAMP1, FAM227B, DTWD1, SF3A3, MOB4, AGT, HIBCH, ARHGAP45, CYBA,
NEU4, MARCHF8, CCDC92B, PALM2AKAP2, GORASP2, SHF, METTL9, SLC41A3, SIRT4, RAB5IF, CAPG, CALD1, FERMT1, CCDC83, ASXL2, ZBTB45, MDP1, ZNF184, RANBP2, PTPN4, NUP54, CFLAR, SCAF11, STAT1, PTPRN,
ZCCHC3, TMEM242, SURF6, SRSF7, BSDC1, ZNF444, FITM2, DIPK2A, SMLR1, SAR1B, NHSL1, VWC2L, VIL1, KLF11, INKA2, H6PD, DDX20, INSIG2, DDX18, APOH, PSMD9, PEX3, HPD, ADAT2, LRRC37A3,
KDM2A, OPA1, INTS12, GSTCD, U2SURP, PSMD3, TMEM101, PGRMC2, H4C2, SECISBP2L, SH3TC2, NUP153, LAMTOR5, ITGB1, ZNF69, ZC3H12D, POLR1H, C6orf89, ADAP1, IQGAP2, CHGA, UGGT1, PMVK, NFE2L2, LGALS8,
GMCL1, TEFM, NSUN5, DHRS3, TNFRSF21, USP32, CBFA2T2, NAV2, HGD, TSFM, PPARD, NR1I3, CITED2, TINAGL1, DYNLT2, ERMARD, ZSCAN2, KCNK12, EEF2K, AATF, ZSCAN12, TDRD7, PLAAT5, P2RY8, TVP23B,
TBC1D13, SNX17, EIF2B4, CYB5R4, STX18, STMN3, STK25, UGT2B7, TIMM13, SNRPB, LDAH, TMEM186, POLR2J3, PMM2, RBM45, TBL3, PLXNB1, GCLC, EEF1A1, TK1, AURKAIP1, C18orf63, RBSN, ADRM1, TP53I3,
SMG8, EIF2D, ZNF101, TINF2, SLC25A45, CDK4, STAU1, DDX27, NEK2, BNIP1, TCF7L2, EFTUD2, DNAAF19, CCAR2, RAD23B, NINL, MRPL38, GINS1, UQCC1, PARL, APOA2, RMND1, DCPH1, UBA52, RETSAT,
HERPUD1, FZD5, DUSP6, AVPI1, SP5, SCAND1, TRMT61B, RBBP5, NEDD9, MRPS18C, HELQ, FAM149B1, ECD, CMTR2, TF, HSF4, FOXA1, CYP7A1, CBY3, TMCO6, TAMM41, RNF149, PSME4, ACYP2, HSD17B4,
UBAP2L, NKD1, GRAMD1A, DRG2, LTAP1, SOAT2, PHF8, KAT5, COMMD4, UBOX5, SRFBP1, FASTKD5, EPO, ZNF106, SLC19A2, PPP1R3C, TRMT2A, THUMPD3, RPL10A, RFC1, RANBP1, MAPK14, COPS8, ZNF165, OGDHL,
HMGN4, HBQ1, CLDN14, FOXP1, TMEM181, SLC25A10, PET117, MDC1, MC1R, KAT14, CPPED1, C12orf57, YTHDF1, VPS25, UBFD1, SULT2A1, RTF2, EARS2, DPY19L4, CD55, HNF1A, HEATR5A, CCNC, USP9X, SAXO1,
RRAGA, MPHOSPH10, AQP10, NEK9, ATRN, RPL23, NDUFS7, IDH3B, NOC4L, LDLR, DDX51, S100A16, H4C11, F7, CAMLG, DPP9, VAMP5, TBCD, GRM1, SRP19, C1RL, SYN3, METTL2A, MAPKAPK3, CISH,
ADGRG3, MAPRE2, COMMD2, PARP4, KIAA0319L, ARSF, PRPF6, ATIC, KCTD5, JMJD1C, DDX1, YARS1, S100PBP, MARCHF7, LMO4, DCAF10, ABT1, ABLIM1, SPOP, RHOJ, DEFB121, OGT, FMNL2, FOXA2, DIABLO,
CCR6, B3GAT3, SCFD1, NAB2, MAZ, TBCEL-TECTA, TBCEL, RNASEH1, SOX5, SMC3, POLR2C, LONP1, HPN, GAS2, EXOSC6, CATSPERD, RGPD2, RGPD1, MITD1, LOC388282, GRM2, FANCL, CABLES2, TOX4, SNAP47,
SLC30A4, SGTA, RAB2B, NCOA3, MYADM, JMJD4, DDC, AP1AR, ANLN, BPTF, ACOT1, TSSC4, SERPINA1, RPS15, PSMF1, KLB, GZF1, E2F6, UBE2Z, HEXA, ATP5MC3, ICE2, ICAM1, DHODH, DMTN,
RSPH3, PARP2, ZC3H6, TCIRG1, SVOP, MLLT1, COX7A2, CCT5, FGFR4, CYCS, ACADM, RAB17, MICU1, LONP2, LOC112694756, CSNK2A3, ABCC11, SARM1, PSMA6, COIL, ALKBH2, INTS5, HNRNPF, COPS4, ABHD16A,
GCKR, EAPP, COX16, TXNDC9, TOMM22, SEC23A, EIF5B, CCR7, UTP3, POLE4, RNF130, HES1, RAB7A, HINT3, CPSF4L, TENT5B, RPS6, PPP4R3B, POLD4, NDUFAF6, FANCD2, FAM53B, TOR1AIP1, DDX3X, COPS7A,
CHRM4, DDX19B, PCBP2, ERLEC1, CDK5R1, ASB3, HES3, SASH1, PHF1, NLRC4, CYB5A, CCND1, CCDC174, TSPAN10, SEMA4G, NPLOC4, NOL11, COG3, AHSG, RTL10, NRSN2, KRR1, GNB1L, AFM, THUMPD1,
NDUFS3, KBTBD4, EPRS1, SEZ6, TAB1, RPL37A, PDGFB, USP15, SCAMP5, TBC1D19, ZC3H10, TM9SF1, PRKCZ, PPP6R1, EBAG9, DVL2, CYP8B1, TRUB1, TRPC4AP, PINK1, TXNIP, TMEM51, RPS15A, MST1, GPATCH3,
DGKD, R3HCC1, NECAP2, TFR2, HIF1A, ANKRD36C, NDUFA12, DR1, RPS3A, LBX2, IGDCC3, GPR83, ZNF286A, SLC19A3, NOP58, SRP14, POLG, MPHOSPH6, KNL1, ITFG2, FRAT2, ZNF23, AGGF1, ZNF670, PRRC2C,
ESYT3, APOL2, ZNF460, SMG1, PANK1, NUDT15, ISG20, ASPA, AFF4, USP37, SLC37A4, CNOT9, BHLHE40, TUFM, SLC44A1, SH2B1, FUS, ABCC2, TOP3B, ALDOA, SMIM26, ERLIN2, ASGR2, ACY1, PMS2,
NAA20, COMMD1, AIMP2, RUFY1, RPS3, NDUFAF1, CPOX, TPD52L2, NABP1, CYP3A43, TXNRD2, STOML2, NOC3L, MRPL53, KIZ, SCPEP1, CLK1, AQR, UNC80, PNN, PDE1C, LRIG1, FOXQ1, DHRS13, IL32,
GGH, AMOTL2, SRSF11, PARP16, GBE1, DHDDS, CERS4, TMEM94, SOX12, SDHAF3, RAD9A, MCOLN1, CENPA, CDC16, UBR4, TPH2, RPL29, RBBP6, H2BC4, CCDC50, AMBP, PC, NANP, IDH1, ATAD2B
